Organism: Homo sapiens
Source: Enrichr library ChEA 2022
Set type: target genes near binding peaks of a transcription factor in ChIP experiments
Resource: https://maayanlab.cloud/chea3/

Genes (1591):
AAGAB, AAK1, ABCB1, ABCB4, ABCG1, ABHD13, ABHD2, ABL2, ABR, ABRA, ABTB2, ACACA, ACADM, ACADS, ACAN, ACAT1, ACER2, ACMSD, ACOT13, ACOT7, ACRBP, ACSL1, ACSS2, ACTR1A, ACTR2,
ACTRT2, ACVR1, ADAM23, ADAM28, ADAM32, ADAM33, ADAMTS16, ADAMTS3, ADAMTS9, ADAMTSL3, ADARB2, ADCY2, ADCY3, ADD1, ADD3, ADIPOQ, ADORA1, ADRA1D, ADRA2A, ADRB2, AFM, AGAP4, AGL, AGPAT3, AGRN,
AGT, AHNAK, AKR1B10, ALLC, ALOX12B, ALOXE3, ALPK1, AMBP, AMOTL1, AMPD3, ANAPC5, ANGPT1, ANGPTL2, ANGPTL3, ANK1, ANK2, ANKFN1, ANKH, ANKMY2, ANKRD10, ANKRD17, ANKRD18A, ANKRD27, ANKRD33, ANKRD35,
ANKRD36B, ANKRD42, ANKRD44, ANKRD46, ANO1, ANO7, ANP32D, ANXA1, ANXA2, ANXA3, ANXA7, AOAH, AP1M1, AP3B2, APBB2, API5, APOBEC4, APOL1, APOL3, AQP1, ARF3, ARHGAP20, ARHGAP26, ARHGAP27, ARHGAP32,
ARHGEF3, ARHGEF38, ARHGEF7, ARIH1, ARL17A, ARL2, ARL5A, ARL9, ARMC1, ARMC2, ARMC3, ARPC1A, ARRDC2, ARRDC3, ARSJ, ARX, ASAH2, ASB9, ASCC2, ASF1A, ASRGL1, ASS1, ASXL3, ATAD2, ATAD2B,
ATAD5, ATF7IP, ATG16L2, ATL2, ATL3, ATOH1, ATOX1, ATP10B, ATP10D, ATP2A2, ATP2B4, ATP2C1, ATP6V0A1, ATP6V1C1, ATP6V1G3, ATP8B3, ATP8B4, ATXN2, ATXN2L, ATXN7L1, AZIN1, B3GNT3, B3GNT7, BACE1, BACH1,
BAK1, BARD1, BARHL1, BARX2, BAZ1B, BBOX1, BBS1, BCAT2, BCKDHB, BCL11B, BCL2L14, BEND3, BEND7, BHLHE40, BHLHE41, BID, BLM, BLVRB, BMP2K, BMP7, BMP8A, BMPR2, BMS1, BMX, BOD1,
BSDC1, BSN, BSND, BTBD2, BTN3A1, BTN3A2, C1GALT1, C1QL1, C1QL3, C1QTNF1, C1QTNF7, C1S, C2CD3, C2CD4B, C5, C7, CA3, CACNA1I, CACNA1S, CACNA2D1, CALB1, CALM3, CALML5, CAMK2B, CAMK2G,
CAMK2N1, CAMP, CAPN1, CAPZA2, CARD8, CARNS1, CASZ1, CATSPER1, CATSPER3, CAV1, CBLN2, CCDC112, CCDC124, CCDC15, CCDC158, CCDC63, CCKAR, CCL1, CCL2, CCNB2, CCNG1, CCNG2, CCNO, CCR7, CCS,
CCT6B, CCT8L2, CD180, CD1B, CD1C, CD1E, CD200R1L, CD36, CD46, CD9, CD93, CDC23, CDC25C, CDC27, CDC42BPG, CDC42EP2, CDC42EP4, CDC6, CDC7, CDCA5, CDCP2, CDH20, CDH7, CDHR3, CDK5R2,
CDK5RAP2, CDK8, CDKAL1, CDKN3, CDRT15, CDRT4, CEACAM18, CEACAM21, CEACAM8, CECR2, CEL, CENPV, CEP170, CEP192, CHCHD4, CHD1, CHD7, CHKA, CHMP4B, CHRAC1, CHRNA4, CHRNA5, CHRNB4, CILP, CIT,
CLCF1, CLCN6, CLDN12, CLDN22, CLEC14A, CLEC17A, CLEC1A, CMPK1, CMTM8, CNFN, CNNM2, CNOT6, CNTFR, CNTN1, CNTNAP1, CNTNAP5, COBL, COL14A1, COL16A1, COL4A1, COL4A2, COL5A1, COL6A6, COMP, COMT,
COQ2, CORIN, COX18, COX8A, COXFA4, CPEB3, CPEB4, CPNE3, CR1L, CREB3L1, CREB5, CRH, CRIM1, CRNN, CRTC2, CRTC3, CRYAA, CRYGD, CST6, CST7, CTBP2, CTDSPL, CTNNA2, CTTN, CTTNBP2,
CUL1, CWC15, CWF19L2, CWH43, CXCL1, CXCL12, CXCL13, CXCL6, CYB5R4, CYP2A13, CYP2S1, CYP3A5, CYP4F3, CYP7A1, CYSLTR2, CYTH4, DAP, DAPL1, DAZL, DBNL, DCAF12, DCAF12L2, DCAKD, DCK, DCP2,
DCPS, DDAH2, DDHD2, DDX11, DDX17, DDX46, DDX56, DEFB115, DEFB116, DEFB127, DENND2A, DENND4C, DENND5B, DEPDC1, DERL1, DHFR, DHRS12, DHX9, DIAPH1, DIP2B, DISP1, DLD, DLEU7, DLL4, DLX6,
DMAP1, DMP1, DMRT2, DMRTA1, DMRTA2, DNAH3, DNAH5, DNAJC1, DNAJC11, DNAJC15, DNASE1L3, DNLZ, DOLPP1, DONSON, DPF2, DPF3, DPP4, DPY19L4, DSCAM, DSCAML1, DTWD1, DUS4L, DUSP10, DUSP14, DUSP26,
DUSP5, DYRK2, DZIP1L, ECHDC2, EDEM1, EEF1G, EEFSEC, EGF, EHD1, EHD3, EHF, EI24, EIF2S2, EIF3E, EIF4G3, ELANE, ELAVL2, ELL2, ELMOD3, EMILIN2, EML5, ENC1, ENO1, EPB41L4A, EPC2,
EPHA3, EPHB1, EPHB3, EPS8, ERAP2, ERBB3, ERC1, ERCC1, ERG, ERGIC2, ERGIC3, ERI1, ERMN, ESAM, ESR1, ESR2, ESRRB, ETF1, ETV6, EVPL, EXOC5, EXOSC2, EXT1, EXT2, F11,
FAF2, FAM117A, FAM117B, FAM167B, FAM170B, FAM171B, FAM20C, FAM3B, FAM53A, FAR2, FAS, FBN1, FBN2, FBXL13, FBXL22, FBXL5, FBXL7, FBXO28, FBXO32, FBXO34, FBXO9, FCER1A, FCGBP, FCGR1A, FCGR2B,
FCGR3B, FERMT3, FGF1, FGF21, FICD, FIGNL2, FITM2, FJX1, FKBP4, FLI1, FLOT2, FLRT1, FNIP2, FOSB, FOXD4L5, FOXG1, FOXK1, FOXN3, FRS2, FRYL, FSIP1, FUT3, FXR1, FYN, FZD8,
FZD9, GABRB1, GAL, GAL3ST1, GAL3ST3, GALC, GALNT5, GARNL3, GAS2, GAS2L1, GAS7, GATA3, GATAD1, GCM1, GDF15, GDF9, GFOD2, GFPT2, GFRA3, GGTLC1, GHSR, GIMAP6, GJA10, GJA9, GJB5,
GJC3, GLDC, GLE1, GLI2, GLI3, GLIPR1L2, GLIS1, GLT1D1, GMEB2, GNAI1, GNAZ, GNB1, GNG5, GNPDA2, GNS, GOT1, GPLD1, GPN2, GPR141, GPR162, GPR20, GPR35, GPR45, GPR68, GPR83,
GPR84, GPSM2, GRAP2, GRAPL, GRB10, GRB2, GRHL2, GRHL3, GRIA4, GRIK4, GRIN2B, GRIN3B, GRIP1, GRM4, GRN, GSTP1, GTF2H1, GTF2H2C, GTF2I, GTF3C2, GUCA1C, GUCY2C, GXYLT2, GZMB, HAUS1,
HCN4, HDAC11, HDAC2, HDAC6, HDAC9, HEBP2, HECTD1, HECTD2, HEG1, HERC4, HES5, HEY1, HEYL, HIC1, HIGD1C, HIP1, HIPK4, HLCS, HMGB2, HNF4A, HNRNPR, HOPX, HOXA4, HOXD10, HPGD,
HRAS, HSD17B3, HSPA1L, HSPA4, HSPA9, HTR1D, HTR3A, HTR5A, HTR6, HTRA4, HYI, ICAM2, ID2, ID4, IDS, IER3IP1, IFFO1, IFFO2, IFNAR1, IGF1, IGF1R, IGF2, IGFN1, IGSF21, IL12RB1,
IL16, IL1R1, IL22RA1, IL22RA2, IMPDH1, IMPG1, INPP1, INSM1, IP6K3, IPCEF1, IPO11, IQCF1, IQCH, IQCJ, IQSEC1, IRS2, ITGA6, ITGB4, ITGB8, ITPR1, ITPRIP, IVNS1ABP, JAG1, JMJD1C, JPH2,
KBTBD11, KCNAB1, KCNC3, KCNE1, KCNG1, KCNIP1, KCNJ15, KCNK9, KCNMA1, KCNN2, KCNN3, KCNQ5, KCTD17, KCTD7, KCTD8, KDELR2, KDM2A, KDM4C, KHDRBS3, KIAA0319L, KIAA0586, KIDINS220, KIF16B, KIF24, KIF26A,
KIF3C, KIR3DL1, KLC2, KLF14, KLF3, KLHDC7A, KLHL38, KLRD1, KRAS, KRT1, KRT13, KRT16, KRT17, KRT2, KRT222, KRT32, KRT37, KRT7, KRT74, KRT81, KRTAP10-8, KRTAP4-11, KRTAP9-9, KSR1, KTN1,
L1TD1, LACTB, LAIR1, LAMA5, LAMC3, LAMP2, LAPTM4B, LARP1, LARS2, LCN9, LDLRAD2, LDLRAD3, LELP1, LEMD2, LETM2, LGALS3BP, LGALS9, LGR4, LHCGR, LHX1, LHX3, LIFR, LIG4, LILRA2, LILRA4,
LILRA5, LIMA1, LIMS3, LINGO1, LIPC, LIPI, LITAF, LLGL2, LMF1, LMOD3, LPIN2, LRFN4, LRGUK, LRIG3, LRP12, LRP1B, LRPPRC, LRRC1, LRRC25, LRRC3, LRRC32, LRRC37A, LRRC37B, LRRC4B, LRRC4C,
LRRC55, LRRC8C, LRRC8D, LSM4, LTC4S, LUC7L2, LY96, LYG1, LYPD5, LYPLAL1, MACROD1, MAEA, MAFB, MAGOHB, MAL2, MAML1, MAN1C1, MAN2B1, MAP3K11, MAP3K14, MAP3K6, MAP3K9, MAPKAPK5, MARK4, MARVELD3,
MBD3, MBNL2, MBOAT1, MBOAT7, MBP, MED16, MED17, MED27, MED28, MED30, MEI1, MEIG1, METTL3, MFHAS1, MGAT1, MGAT4C, MGAT5B, MID1, MID1IP1, MITF, MKKS, MKLN1, MLF1, MLH3, MLLT10,
MLN, MME, MMP19, MMP20, MMP3, MPPE1, MPPED1, MPST, MPV17L2, MRAP, MRM1, MRPL15, MRPS25, MRPS28, MSX2, MTA2, MTBP, MTHFD1L, MTHFS, MTMR1, MTNR1B, MTRR, MTX2, MUC17, MUC6,
MUSK, MX1, MYH7, MYLK2, MYO16, MYO18A, MYO18B, MYO19, MYO3B, MYO9B, N4BP3, NAA15, NAA40, NAALADL2, NAMPT, NAPEPLD, NBAS, NBEA, NBPF14, NBPF15, NBPF3, NBPF6, NCALD, NCAPG2, NDFIP1,
NDRG1, NDRG3, NDST1, NDUFA5, NDUFB11, NEDD9, NEK7, NFE2L1, NFIB, NFIX, NGEF, NINL, NIPBL, NKPD1, NLRP12, NMD3, NMNAT2, NOG, NOL10, NOL6, NOLC1, NOP56, NOVA2, NPAS3, NPAS4,
NPBWR1, NPC2, NPHP4, NPPA, NPRL3, NPVF, NPY1R, NR2F6, NR4A1, NRIP2, NRXN2, NSMCE2, NT5C2, NTM, NTRK3, NUCB1, NUDCD3, NUDT12, NUDT3, NUDT9, NUP214, NXT1, OCIAD1, ODF1, ODF2,
OGG1, OPCML, OPHN1, OPLAH, OPRK1, OR10A3, OR10H2, OR13D1, OR2B2, OR2B3, OR2B6, OR2K2, OR2V2, OR2Y1, OR4A5, OR51E2, OR5AC2, OR5AK2, OR6C4, OR6C68, OR6C75, OR6C76, OR8G1, OSBPL10, OSBPL9,
OSMR, OTUB1, OVOL1, OXTR, P2RX4, P2RX7, P2RY1, PACS1, PACSIN1, PAG1, PAGE5, PAH, PANK4, PANX1, PANX3, PAPOLG, PAPPA2, PAPSS1, PAQR3, PAQR5, PATE3, PAX8, PBX3, PCBD1, PCDH1,
PCGF6, PCP4, PDE12, PDE9A, PDGFRL, PDLIM3, PDP1, PDS5A, PDXK, PDZRN3, PEF1, PELI1, PEX2, PFDN1, PFKFB4, PFN3, PGBD5, PGM2L1, PGPEP1, PHACTR1, PHF1, PHF2, PHF3, PHYHD1, PI15,
PIAS1, PIK3CG, PIK3R1, PIK3R4, PIM1, PIWIL1, PKDCC, PKN2, PLA2G4C, PLAT, PLBD1, PLCH1, PLD1, PLEKHA2, PLEKHA5, PLEKHF2, PLEKHG1, PLEKHG4B, PLEKHM1, PLEKHM2, PLGLB1, PLXNC1, PMAIP1, PMCH, PNKP,
PNMA6A, POC1B, POFUT1, POLA2, POLD4, POTEH, POU2AF1, POU5F1B, PPA2, PPARA, PPARGC1B, PPFIBP1, PPIA, PPIAL4C, PPIAL4E, PPM1H, PPP2R5C, PPP4R2, PRCD, PRDM13, PRDM15, PRDX2, PRDX6, PREP, PREX2,
PRICKLE2, PRIM2, PRIMA1, PRKAA1, PRKAA2, PRKAB2, PRKACB, PRKAG3, PRKCE, PRMT7, PRPF18, PRPF31, PRRX1, PRSS16, PRTN3, PSG11, PSG2, PSMA8, PSMC1, PSMC3IP, PSPN, PTGIS, PTP4A2, PTPDC1, PTPN1,
PTPN23, PTPN3, PTPRE, PTPRJ, PTPRM, PTPRN2, PTPRS, PUM2, PUS7, R3HDM2, RAB14, RAB24, RAB27A, RAB2A, RAB35, RABGAP1, RAD21, RAD23B, RAD9A, RAG1, RALA, RALGAPA2, RALGDS, RALGPS1, RALY,
RAMP3, RAP1A, RAP1GAP, RAP2A, RAPGEFL1, RAPH1, RARG, RASA2, RASGEF1C, RASGRP3, RASSF6, RASSF8, RBBP8, RBL1, RBM6, RBMS3, RBX1, RCC1, RCN3, RCOR2, RDH10, REEP1, REEP2, REL, RELA,
RELB, RELN, RELT, RFT1, RFX3, RGMB, RGN, RGR, RGS14, RGS20, RGS8, RHBDF2, RHD, RHOD, RHOH, RIF1, RILP, RILPL1, RIMS4, RIN2, RIPK2, RIPK4, RIT2, RNASEH2C, RNF113B,
RNF130, RNF144A, RNF168, RNF187, RNF19A, RNF220, RNF34, RNF4, RNF8, ROBO4, ROM1, RPAP3, RPL22L1, RPL31, RPL38, RPL39L, RPRD1B, RPS10, RPS14, RPS6KA1, RPS6KA5, RPTN, RRAGC, RRAS2, RRM2B,
RS1, RSF1, RSPH1, RSPH10B, RSRC1, RTN3, RTN4, RTN4RL2, RTP4, RUMY1, RUMY4, RUNX1T1, RWDD2A, RXRA, RXRG, RYBP, SACK1F, SACK1G, SACM1L, SAE1, SAMHD1, SARM1, SASS6, SCARB2, SCFD2,
SCGB1A1, SCGB1C1, SCGB1D4, SCMH1, SCN8A, SCNN1A, SCRN1, SDCBP2, SEC14L1, SEC14L4, SEC22C, SEC23B, SENP2, SENP7, SERBP1, SERGEF, SERPINA3, SERPINB9, SERTAD1, SERTAD2, SERTAD4, SETD4, SF1, SFMBT2, SGCG,
SGMS1, SGSM2, SH2B2, SH3BGRL3, SH3BP5, SH3RF1, SH3YL1, SHANK1, SHANK2, SHB, SHISA3, SHQ1, SHROOM3, SIGLEC12, SIGLEC6, SIK1, SIPA1, SIT1, SIX2, SIX6, SKI, SLA2, SLC10A4, SLC15A1, SLC15A2,
SLC15A5, SLC16A4, SLC17A4, SLC17A5, SLC17A8, SLC22A10, SLC22A11, SLC22A12, SLC22A7, SLC22A9, SLC23A2, SLC24A1, SLC24A4, SLC24A5, SLC25A12, SLC25A13, SLC25A25, SLC25A28, SLC25A38, SLC25A45, SLC26A7, SLC29A2, SLC2A14, SLC2A8, SLC30A9,
SLC35E1, SLC36A4, SLC37A1, SLC38A1, SLC38A12, SLC41A3, SLC43A1, SLC43A2, SLC45A4, SLC46A1, SLC46A3, SLC48A1, SLC5A7, SLC6A16, SLC6A18, SLC7A13, SLC7A14, SLC9A8, SLCO2A1, SLCO2B1, SLCO5A1, SLFN11, SLFN5, SMAD2, SMAD7,
SMARCD2, SMARCE1, SMCP, SMNDC1, SMPDL3A, SMPDL3B, SNAP23, SNAPC1, SND1, SNRNP35, SNTG2, SNX10, SNX15, SOX11, SOX12, SOX14, SOX15, SOX17, SPAG1, SPARC, SPATA12, SPATA6, SPATA9, SPCS2, SPDEF,
SPDYC, SPDYE1, SPEM1, SPESP1, SPINK4, SPOCD1, SPOCK1, SPOP, SPTAN1, SPTBN2, SRC, SRGAP1, SRPK1, SRPRB, SRRM4, SST, SSTR1, SSU72, ST3GAL1, ST6GAL1, ST6GALNAC3, ST6GALNAC5, ST7, STAB2, STARD3,
STBD1, STIP1, STK11, STON1, STOX1, STOX2, STX18, STXBP5, SUB1, SULT6B1, SVIP, SVOPL, SYCE1, SYNE2, SYNGAP1, SYNM, SYT2, SYT3, SYTL3, TAAR8, TACC1, TAOK1, TAPBP, TARBP1, TARP,
TARS2, TAS1R3, TBC1D14, TBC1D16, TBC1D19, TBC1D22B, TBC1D8B, TBK1, TBX4, TBX5, TCEA3, TCF15, TCF4, TCF7L1, TCL1A, TCP10L, TDRD9, TEAD4, TECPR2, TECRL, TEP1, TET1, TET2, TET3, TF,
TFCP2L1, TFEC, TGFBR2, TGIF1, TGOLN2, THTPA, TINAGL1, TJAP1, TLE3, TLK2, TLR3, TM7SF2, TMC3, TMC5, TMCC1, TMCC3, TMCO4, TMEFF1, TMEM116, TMEM126B, TMEM132E, TMEM151A, TMEM161B, TMEM170B, TMEM182,
TMEM202, TMEM218, TMEM26, TMEM33, TMEM39B, TMEM41A, TMEM50B, TMEM87B, TMIGD1, TMPO, TMPRSS13, TMPRSS2, TMT1A, TMX4, TNFAIP2, TNFSF13B, TNFSF4, TNNI3, TNR, TNRC6B, TNXB, TOB2, TOM1L2, TOP2B, TOPORS,
TOR1B, TOX, TP53AIP1, TP53BP2, TPD52L1, TPM1, TPRG1, TPST1, TRAK1, TREH, TRHR, TRIB1, TRIM15, TRIM49, TRIM66, TRIM7, TRIM71, TRIM8, TROAP, TRPC3, TRPC4, TRPM2, TRPM8, TRPV1, TSC22D4,
TSKS, TSPAN12, TSPAN13, TTBK2, TTC1, TTC14, TTC23L, TTC27, TTC28, TTC7B, TTC8, TTC9, TTLL11, TUBB, TULP4, TUSC1, TUT1, TXK, TYR, TYRP1, TYW1, UBAP2, UBASH3B, UBE2E2, UBE2F,
UBE2G2, UBE2K, UBE2Q2, UBE2R2, UBP1, UBQLN1, UBR2, UBTD2, UCK2, UGT2B15, UMPS, UNC13A, UNC13C, UNC93B1, UPF1, URM1, USE1, USH2A, USO1, USP14, USP18, USP36, USP53, VGLL4, VIM,
VPS13B, VPS54, WAC, WDR18, WDR19, WDR26, WDR47, WDR7, WEE1, WFDC9, WNT11, WNT2, WNT3, WNT7A, WSB1, WSCD2, WTIP, WWC2, WWOX, WWP1, XKR3, XPO7, XRCC1, YES1, YIPF5,
ZBTB10, ZBTB43, ZBTB5, ZBTB8B, ZC3H12A, ZC3H14, ZC3HAV1L, ZCCHC3, ZCWPW1, ZDHHC24, ZDHHC6, ZER1, ZFP36L1, ZFP36L2, ZFPL1, ZHX2, ZIC1, ZMAT3, ZMIZ1, ZMIZ2, ZNF133, ZNF184, ZNF211, ZNF224, ZNF225,
ZNF277, ZNF284, ZNF318, ZNF341, ZNF365, ZNF385A, ZNF415, ZNF431, ZNF433, ZNF438, ZNF449, ZNF462, ZNF473, ZNF480, ZNF518B, ZNF527, ZNF544, ZNF562, ZNF582, ZNF595, ZNF600, ZNF608, ZNF641, ZNF648, ZNF649,
ZNF654, ZNF682, ZNF688, ZNF695, ZNF697, ZNF701, ZNF703, ZNF704, ZNF706, ZNF71, ZNF766, ZNF799, ZNF835, ZNF845, ZNF860, ZNRF2

Gene list: OCT1 27270436 Chip-Seq PROSTATE Human
Study: PMID:27270436
